detection of mechanical stimulus involved in sensory perception
Sus scrofa, Gene Ontology annotations

The series of events in which a mechanical stimulus is received and converted into a molecular signal as part of sensory perception.

Identifier: GO:0050974
Synonyms: sensory detection of mechanical stimulus; sensory detection of mechanical stimulus during sensory perception; sensory perception, sensory detection of mechanical stimulus; sensory perception, sensory transduction of mechanical stimulus; sensory transduction of mechanical stimulus; sensory transduction of mechanical stimulus during sensory perception
Parent terms: is a detection of stimulus involved in sensory perception; is a detection of mechanical stimulus; part of sensory perception of mechanical stimulus
Child terms with annotated genes: detection of mechanical stimulus involved in sensory perception of sound (8); detection of mechanical stimulus involved in sensory perception of pain (3); detection of mechanical stimulus involved in sensory perception of touch (1)
Aspect: biological process
Evidence codes: IBA biological aspect of ancestor; IEA electronic annotation

Genes annotated directly (4):
- SCN11A (sodium voltage-gated channel alpha subunit 11): involved in, IEA
- TRPA1 (transient receptor potential cation channel subfamily A member 1): involved in, IEA
- SCN10A (sodium voltage-gated channel alpha subunit 10): involved in, IEA
- LHFPL5 (LHFPL tetraspan subfamily member 5): involved in, IBA

Further genes annotated to more specific terms (10):
COL11A1, TMC1, WHRN, CHRNA10, TMEM120A, TMC2, KCNQ1, KIT, KCNA1, PTPRQ
